Gene list: Hyperparathyroidism, Primary
Species: Homo sapiens
Database: Harmonizome dataset HuGE Navigator Gene-Phenotype Associations
Set type: phenotype
Association: gene-phenotype associations by automated GWAS curation
Measurement: genetic association by text-mining

Genes (22):
AIP, SLC26A6, MEN1, SPINK1, CTRC, NOS3, CASR, CDKN1C, PRSS1, CDKN1B, CDC73, CDKN2C, CFTR, CDKN1A, VDR, TNFSF11, TNFRSF11B, CDKN2D, PRSS2, CDKN2B, CDKN2A, GCM2
